Organism: Xenopus laevis
Source: Alliance of Genome Resources disease annotations
Evidence codes: IEA electronic annotation

Associated genes (3):
- kif14l.S (kinesin family member 14 like S homeolog): implicated via orthology, IEA based on KIF14 (Hsa)
- kif14l.L (kinesin family member 14 like L homeolog): implicated via orthology, IEA based on KIF14 (Hsa)
- kif14.L (kinesin family member 14 L homeolog): implicated via orthology, IEA based on KIF14 (Hsa)

Disease: primary autosomal recessive microcephaly 20
A primary autosomal recessive microcephaly that has material basis in homozygous or compound heterozygous mutation in the KIF14 gene on chromosome 1q31.
Identifier: DOID:0051031
Synonyms: MCPH20
Parent terms: is a autosomal recessive primary microcephaly
